Organism: Homo sapiens
Source: Harmonizome dataset GeneRIF Biological Term Annotations
Set type: biological term
Association: gene-biological term associations from literature-supported statements describing functions of genes
Measurement: association by literature curation

Genes (7):
- CD247 (CD247 molecule)
- FAS (Fas cell surface death receptor)
- FASLG (Fas ligand)
- IL17C (interleukin 17C)
- NFKB1 (nuclear factor kappa B subunit 1)
- RELA (RELA proto-oncogene, NF-kB subunit)
- VDR (vitamin D receptor)

Set: p65p50
